# mitochondrion (part 1 of 3)

Organism: Saccharomyces cerevisiae S288C
Source: Gene Ontology annotations
Aspect: cellular component
Evidence codes: EXP inferred from experiment; HDA high-throughput direct assay; IBA biological aspect of ancestor; IC inferred by curator; IDA direct assay; IEA electronic annotation; IMP mutant phenotype; IPI physical interaction; ISM sequence model; ISS sequence or structural similarity; NAS non-traceable author statement; RCA reviewed computational analysis; TAS traceable author statement

A semiautonomous, self replicating organelle that occurs in varying numbers, shapes, and sizes in the cytoplasm of virtually all eukaryotic cells. It is notably the site of tissue respiration.

Genes annotated directly (1149):
- AAC1: located in, HDA PMID:16823961; HDA PMID:22842922; HDA PMID:24769239
- AAC3: located in, HDA PMID:16823961
- AAG1: located in, HDA PMID:14562095
- AAT1: is active in, HDA PMID:14576278; HDA PMID:16823961; IDA PMID:22010850; HDA PMID:24769239; 1 more | located in, ISS
- ABF2: located in, HDA PMID:16823961; HDA PMID:24769239; IEA
- ACC1: is active in, IBA | located in, HDA PMID:14576278; HDA PMID:16823961
- ACH1: is active in, IBA | located in, IDA PMID:12606555; HDA PMID:14576278; HDA PMID:16823961; HDA PMID:24769239; 1 more
- ACK1: located in, HDA PMID:14576278; HDA PMID:16823961
- ACO1: is active in, IBA | located in, HDA PMID:16823961; HDA PMID:24769239; IEA
- ACO2: is active in, IBA | located in, HDA PMID:14562095; HDA PMID:14576278; HDA PMID:16823961; HDA PMID:24769239; 1 more
- ACP1: is active in, IBA | located in, HDA PMID:14576278; HDA PMID:16823961; HDA PMID:24769239; NAS PMID:26342079; 1 more
- ACS1: located in, HDA PMID:14576278; HDA PMID:16823961; IEA
- ADH3: located in, HDA PMID:16823961; HDA PMID:24769239
- ADH4 (alcohol dehydrogenase ADH4): located in, HDA PMID:14562095; IDA PMID:17054397; HDA PMID:24769239; IEA
- ADK1: is active in, IBA | located in, HDA PMID:16823961; HDA PMID:24769239
- ADK2: located in, HDA PMID:16823961; IEA
- ADY2: located in, HDA PMID:14576278; HDA PMID:16823961
- AEP1: located in, HDA PMID:14562095; IEA
- AEP2: located in, HDA PMID:14576278; HDA PMID:16823961; HDA PMID:24769239; IDA PMID:7635208; 1 more
- AEP3: located in, HDA PMID:14562095
- AFG1: is active in, IBA | located in, HDA PMID:14562095; HDA PMID:14576278; HDA PMID:16823961; HDA PMID:24769239
- AFG3: located in, HDA PMID:16823961; HDA PMID:24769239
- AFT2: located in, HDA PMID:14576278; HDA PMID:16823961
- AGC1: located in, HDA PMID:14576278; HDA PMID:16823961; HDA PMID:24769239
- AGX1 (alanine--glyoxylate transaminase): located in, HDA PMID:14576278; HDA PMID:16823961; HDA PMID:24769239
- AI1: is active in, IBA | located in, IMP PMID:15925309; IEA
- AI2: is active in, IBA | located in, IDA PMID:7681727; IEA
- AI3: located in, TAS PMID:7797552; IEA
- AI4: located in, TAS PMID:7588637; IEA
- AI5_ALPHA: located in, TAS PMID:9872396; IEA
- AI5_BETA (intron-encoded DNA endonuclease aI5 beta): located in, TAS PMID:9872396; IEA
- AIF1: located in, IDA PMID:15381687
- AIM10: is active in, IBA | located in, HDA PMID:16823961; HDA PMID:24769239; IEA
- AIM11: is active in, IBA | located in, HDA PMID:26928762
- AIM17: located in, HDA PMID:14562095; HDA PMID:14576278; HDA PMID:16823961; HDA PMID:24769239; 1 more
- AIM18 (Aim18p): located in, HDA PMID:14562095; HDA PMID:14576278; HDA PMID:16823961; HDA PMID:24769239; 1 more
- AIM19 (Aim19p): is active in, IBA | located in, HDA PMID:14562095; HDA PMID:14576278; HDA PMID:16823961; HDA PMID:24769239; 1 more
- AIM22 (putative lipoate--protein ligase): is active in, IBA | located in, IDA PMID:19570983
- AIM23: located in, HDA PMID:14562095; HDA PMID:16823961; HDA PMID:24769239
- AIM24: located in, HDA PMID:14562095; HDA PMID:14576278; HDA PMID:16823961; HDA PMID:24769239; 1 more
- AIM25: located in, HDA PMID:16823961; HDA PMID:24769239; IEA
- AIM26: located in, IDA PMID:19793921
- AIM34: located in, HDA PMID:14562095
- AIM36: located in, HDA PMID:14562095; HDA PMID:14576278; HDA PMID:16823961; HDA PMID:24769239
- AIM39: located in, HDA PMID:24769239
- AIM41: located in, HDA PMID:14562095; HDA PMID:14576278; HDA PMID:16823961; HDA PMID:24769239; 1 more
- AIM45: is active in, IBA | located in, IDA PMID:11502169; HDA PMID:14562095; HDA PMID:14576278; HDA PMID:16823961; 2 more
- AIM46: located in, HDA PMID:14562095; HDA PMID:14576278; HDA PMID:16823961; HDA PMID:24769239; 1 more
- AIM9: located in, HDA PMID:14562095; HDA PMID:14576278; HDA PMID:16823961; HDA PMID:24769239; 1 more
- ALA1: located in, HDA PMID:14576278; IDA PMID:16556230; HDA PMID:16823961; HDA PMID:24769239; 1 more
- ALD4: is active in, IBA | located in, IDA PMID:11502169; HDA PMID:14576278; HDA PMID:16823961; HDA PMID:24769239
- ALD5: is active in, IBA | located in, IDA PMID:10585550; HDA PMID:14576278; HDA PMID:16823961; HDA PMID:24769239
- ALD6: is active in, IBA | located in, HDA PMID:14576278; IDA PMID:16806052; HDA PMID:16823961; HDA PMID:24769239
- ALO1: is active in, IBA | located in, IDA PMID:10094636; HDA PMID:14576278; HDA PMID:16823961; HDA PMID:24769239; 1 more
- ALT1 (alanine transaminase ALT1): is active in, IDA PMID:11502169 | located in, IDA PMID:11502169; HDA PMID:14576278; HDA PMID:16823961; HDA PMID:24769239
- APE2: located in, HDA PMID:14576278; HDA PMID:16823961; HDA PMID:24769239; IEA
- APJ1: located in, HDA PMID:14576278; HDA PMID:16823961
- APN1: is active in, IBA | located in, IDA PMID:11238901
- ARC18: located in, IDA PMID:16107558
- ARG2: located in, EXP PMID:205532; IEA
- ARG56: located in, HDA PMID:16823961; HDA PMID:24769239; IEA
- ARG7: located in, HDA PMID:16823961; HDA PMID:24769239
- ARG8: located in, HDA PMID:16823961; HDA PMID:24769239
- ARH1: is active in, IBA | located in, HDA PMID:16823961; HDA PMID:24769239
- ARO3: located in, HDA PMID:14576278; HDA PMID:16823961
- ATG27: located in, IDA PMID:17135291
- ATG3 (Atg3p): located in, IDA PMID:30510114; IEA
- ATG32 (mitophagy protein ATG32): located in, IDA PMID:29673596
- ATG33: located in, HDA PMID:14562095; IDA PMID:19793921; HDA PMID:24769239; HDA PMID:26928762
- ATG4: located in, IDA PMID:30510114; IEA
- ATG7: located in, HDA PMID:14576278; HDA PMID:16823961
- ATG9: located in, IDA PMID:16874040
- ATM1: located in, HDA PMID:16823961; HDA PMID:24769239
- ATO2: located in, HDA PMID:14576278; HDA PMID:16823961
- ATO3: located in, HDA PMID:14576278; HDA PMID:16823961
- ATP1: located in, IDA PMID:11502169; HDA PMID:16823961; HDA PMID:24769239
- ATP10: located in, HDA PMID:16823961; HDA PMID:22842922; HDA PMID:24769239
- ATP11: is active in, IBA | located in, IDA PMID:1532796; HDA PMID:16823961; HDA PMID:24769239; IEA
- ATP12: is active in, IBA | located in, HDA PMID:16823961; IDA PMID:1826907; HDA PMID:24769239; IEA
- ATP14 (F1F0 ATP synthase subunit h): located in, HDA PMID:16823961; HDA PMID:24769239; IEA
- ATP15: located in, HDA PMID:16823961; HDA PMID:24769239; IEA
- ATP16: located in, HDA PMID:16823961; HDA PMID:24769239; IEA
- ATP17: is active in, IBA | located in, HDA PMID:16823961; HDA PMID:24769239; IEA
- ATP18: located in, HDA PMID:16823961; HDA PMID:24769239
- ATP19: is active in, IMP PMID:20219971; IBA | located in, HDA PMID:16823961; HDA PMID:24769239
- ATP2: located in, HDA PMID:16823961; HDA PMID:24769239; IEA
- ATP20: is active in, IMP PMID:16551625; IMP PMID:17761666; IMP PMID:20219971; IBA | located in, HDA PMID:16823961; HDA PMID:24769239
- ATP25: is active in, IBA | located in, HDA PMID:14562095; HDA PMID:16823961; HDA PMID:24769239
- ATP3: located in, HDA PMID:16823961; HDA PMID:24769239; IEA
- ATP4: is active in, IMP PMID:18293929 | located in, HDA PMID:16823961; HDA PMID:24769239; IEA
- ATP5: is active in, IBA | located in, HDA PMID:16823961; HDA PMID:24769239; IEA
- ATP6: located in, HDA PMID:16823961
- ATP7: located in, HDA PMID:16823961; HDA PMID:24769239; IEA
- ATP8: located in, HDA PMID:16823961
- AUS1 (ATP-binding cassette sterol transporter AUS1): located in, HDA PMID:14576278; HDA PMID:16823961
- AYR1: located in, HDA PMID:14576278; HDA PMID:16823961; HDA PMID:24769239
- BAP3: located in, HDA PMID:14576278; HDA PMID:16823961
- BAT1 (branched-chain-amino-acid transaminase BAT1): is active in, IBA | located in, HDA PMID:16823961; HDA PMID:24769239
- BCH2: located in, HDA PMID:14576278; HDA PMID:16823961
- BCS1: located in, HDA PMID:16823961; HDA PMID:24769239
- BEM1: located in, HDA PMID:24390141
- BEM2: located in, HDA PMID:14576278; HDA PMID:16823961
- BI2: located in, TAS PMID:9872396; IEA
- BI3: located in, NAS PMID:11773622; IC PMID:2538624
- BI4: located in, NAS PMID:19622748; IDA PMID:2875797; IEA
- BIO2: located in, HDA PMID:14562095; HDA PMID:24769239; IEA
- BIR1: located in, HDA PMID:14576278; HDA PMID:16823961
- BMS1: located in, HDA PMID:14576278; HDA PMID:16823961
- BNA3: is active in, IBA | located in, HDA PMID:14562095; HDA PMID:16823961; IDA PMID:17034789; HDA PMID:24769239; 1 more
- BNA4: located in, HDA PMID:14562095; HDA PMID:14576278; HDA PMID:16823961; HDA PMID:24769239
- BOL1: located in, NAS PMID:27532773
- BOL3: located in, NAS PMID:27532773
- BPH1: located in, HDA PMID:14576278; HDA PMID:16823961
- BRE5: located in, IDA PMID:25704822
- BTS1: is active in, HDA PMID:14562095 | located in, HDA PMID:14562095
- BXI1: located in, IDA PMID:21673659
- CAB5: located in, EXP PMID:14690591; HDA PMID:16823961; IEA
- CAF4: is active in, IBA | located in, HDA PMID:14576278; IDA PMID:16009724; HDA PMID:16823961; HDA PMID:26928762; 1 more
- CAN1: located in, HDA PMID:14576278; HDA PMID:16823961
- CAT2: is active in, IBA | located in, HDA PMID:14576278; HDA PMID:16823961; IDA PMID:18427809; HDA PMID:24769239
- CAT5: located in, HDA PMID:16823961; HDA PMID:24769239
- CBF1: located in, HDA PMID:14576278; HDA PMID:16823961; HDA PMID:24769239; IEA
- CBP1: located in, IDA PMID:2104848; HDA PMID:22842922; IEA
- CBP2: located in, HDA PMID:24769239; IDA PMID:2685564; IEA
- CBP3: is active in, IBA | located in, IDA PMID:11522252; HDA PMID:16823961; IDA PMID:21670217; HDA PMID:24769239
- CBP4: located in, HDA PMID:16823961; HDA PMID:24769239; IDA PMID:8063753
- CBP6: located in, HDA PMID:14576278; HDA PMID:16823961; IDA PMID:21670217; HDA PMID:24769239; 1 more
- CBR1: located in, HDA PMID:14576278; HDA PMID:16823961; HDA PMID:24769239
- CBS1: located in, HDA PMID:16823961
- CBS2: is active in, IBA | located in, HDA PMID:16823961; IDA PMID:1745228; IEA
- CBT1: located in, HDA PMID:14562095; IEA
- CCA1: located in, EXP PMID:1634528; HDA PMID:16823961; EXP PMID:8175766; IEA
- CCL1: located in, HDA PMID:14576278; HDA PMID:16823961
- CCM1: is active in, IBA | located in, HDA PMID:14562095; HDA PMID:16823961; IDA PMID:20124025; HDA PMID:24769239; 1 more
- CCP1: located in, HDA PMID:11914276; HDA PMID:14576278; HDA PMID:16823961; HDA PMID:24769239
- CCS1: located in, HDA PMID:24769239
- CCW14: located in, HDA PMID:14562095
- CDC48: located in, HDA PMID:24769239
- CDC65: located in, IDA PMID:15706032
- CDC9: is active in, IBA | located in, IDA PMID:10531002; IMP PMID:10531002; HDA PMID:24769239; IEA
- CEM1: is active in, IBA | located in, HDA PMID:14562095; HDA PMID:16823961; HDA PMID:24769239; IEA
- CFT1: located in, HDA PMID:14576278; HDA PMID:16823961
- CHA1: located in, HDA PMID:14562095; HDA PMID:16823961; IEA
- CHD1: located in, HDA PMID:14576278; HDA PMID:16823961
- CIN8: located in, HDA PMID:14576278; HDA PMID:16823961; IEA
- CIR1: is active in, IBA | located in, HDA PMID:14562095; HDA PMID:14576278; HDA PMID:16823961; HDA PMID:24769239
- CIR2: located in, IDA PMID:11502169; HDA PMID:14576278; HDA PMID:16823961; HDA PMID:24769239; 1 more
- CIS1 (Cis1p): located in, HDA PMID:14562095; IEA
- CIT1: is active in, RCA | located in, IDA PMID:11502169; HDA PMID:11914276; HDA PMID:14576278; HDA PMID:16823961; 3 more
- CIT2: is active in, RCA | located in, HDA PMID:14576278; HDA PMID:16823961
- CIT3: is active in, RCA | located in, HDA PMID:16823961; HDA PMID:24769239; IDA PMID:9140965; IEA
- CLD1: located in, IDA PMID:19244244; IEA
- CMC1: is active in, IBA | located in, HDA PMID:24769239
- CMC2: is active in, IBA | located in, HDA PMID:24769239
- COA1: located in, HDA PMID:14562095; HDA PMID:14576278; HDA PMID:16823961; HDA PMID:24769239
- COA3: located in, HDA PMID:14562095; HDA PMID:16823961; NAS PMID:21068384
- COA6: located in, HDA PMID:24769239; IEA
- COB: located in, HDA PMID:16823961
- COG7: located in, HDA PMID:14576278; HDA PMID:16823961
- COI1: located in, HDA PMID:16823961; HDA PMID:24769239
- COQ1: is active in, IMP PMID:10760477; IBA | located in, IMP PMID:10760477; HDA PMID:14576278; HDA PMID:16823961; HDA PMID:24769239
- COQ10: is active in, IBA | located in, HDA PMID:16823961
- COQ11: is active in, IBA | located in, HDA PMID:14562095; HDA PMID:16823961; IDA PMID:17054397; HDA PMID:24769239; 1 more
- COQ2: located in, IDA PMID:10469659; HDA PMID:16823961; IDA PMID:1740455
- COQ3: is active in, IBA | located in, IDA PMID:10760477; HDA PMID:14576278; HDA PMID:16823961; HDA PMID:24769239
- COQ4: is active in, IBA | located in, HDA PMID:24769239
- COQ5: located in, HDA PMID:14576278; HDA PMID:16823961; HDA PMID:24769239
- COQ6: is active in, IBA | located in, HDA PMID:14576278; HDA PMID:16823961; HDA PMID:24769239
- COQ8: located in, IDA PMID:11279158; HDA PMID:14576278; HDA PMID:16823961; HDA PMID:24769239
- COQ9 (ubiquinone biosynthesis protein COQ9): located in, HDA PMID:14562095; HDA PMID:14576278; HDA PMID:16823961; HDA PMID:24769239
- COR1: located in, IDA PMID:11502169; HDA PMID:16823961; HDA PMID:24769239
- COS111: located in, HDA PMID:16823961
- COS7 (Cos7p): located in, HDA PMID:14576278; HDA PMID:16823961
- COT1: located in, HDA PMID:14576278; HDA PMID:16823961
- COX1: located in, HDA PMID:16823961; IEA
- COX10: is active in, IBA | located in, HDA PMID:14576278; HDA PMID:16823961; IEA
- COX11: is active in, HDA PMID:16823961; IDA PMID:2167832; HDA PMID:24769239
- COX12 (cytochrome c oxidase subunit VIb): is active in, IBA | located in, HDA PMID:16823961; HDA PMID:24769239; IEA
- COX13: located in, HDA PMID:16823961; IDA PMID:24478450; HDA PMID:24769239
- COX14: located in, HDA PMID:16823961; NAS PMID:21068384
- COX15: located in, HDA PMID:16823961; HDA PMID:24769239
- COX16: located in, HDA PMID:16823961
- COX17: located in, HDA PMID:16823961; HDA PMID:24769239; IDA PMID:8078902
- COX2: located in, HDA PMID:16823961; HDA PMID:24769239
- COX20: is active in, IBA | located in, HDA PMID:16823961; HDA PMID:24769239
- COX23: is active in, IBA | located in, IDA PMID:15145942
- COX26: located in, HDA PMID:24769239
- COX3: is active in, IBA | located in, HDA PMID:16823961; IDA PMID:24478450
- COX4: located in, HDA PMID:16823961; IDA PMID:24478450; HDA PMID:24769239
- COX5A: located in, HDA PMID:16823961; HDA PMID:24769239
- COX5B: located in, HDA PMID:16823961; HDA PMID:24769239
- COX6: located in, HDA PMID:16823961; HDA PMID:24769239
- COX7: located in, HDA PMID:16823961; IEA
- COX8: is active in, IBA | located in, HDA PMID:16823961; HDA PMID:24769239
- COX9: located in, HDA PMID:16823961; HDA PMID:24769239
- CPR1: located in, HDA PMID:16823961; HDA PMID:24769239
- CPR3: located in, HDA PMID:14576278; HDA PMID:16823961; HDA PMID:24769239; IDA PMID:7603990
- CQD1: is active in, IBA | located in, HDA PMID:14562095; HDA PMID:14576278; HDA PMID:16823961; IEA
- CQD2: located in, HDA PMID:14562095; HDA PMID:16823961; HDA PMID:24769239; IEA
- CRC1: located in, HDA PMID:11914276; HDA PMID:14576278; HDA PMID:16823961
- CRD1: is active in, IBA; RCA | located in, HDA PMID:16823961
- CRS1: located in, IDA PMID:31350340; IEA
- CSF1: is active in, IBA | located in, HDA PMID:14576278; HDA PMID:16823961
- CSR1: located in, HDA PMID:14576278; HDA PMID:16823961; HDA PMID:24769239
- CTF18: located in, HDA PMID:14576278; HDA PMID:16823961
- CTP1: is active in, IBA | located in, HDA PMID:16823961
- CUE1 (Cue1p): located in, HDA PMID:14576278; HDA PMID:16823961
- CYB2 (L-lactate dehydrogenase (cytochrome)): located in, IDA PMID:11502169; HDA PMID:16823961; HDA PMID:24769239
- CYC1 (cytochrome c isoform 1): located in, HDA PMID:16823961
- CYC2: is active in, IBA | located in, HDA PMID:11914276; HDA PMID:14562095; HDA PMID:14576278; HDA PMID:16823961
- CYC3 (holocytochrome c synthase CYC3): is active in, IBA | located in, HDA PMID:16823961; HDA PMID:24769239; IEA
- CYC7: located in, HDA PMID:16823961
- CYM1: located in, HDA PMID:14562095; HDA PMID:14576278; IDA PMID:15606766; HDA PMID:16823961; 1 more
- CYR1: located in, HDA PMID:14576278; HDA PMID:16823961; IDA PMID:22575457
- CYS4: located in, HDA PMID:14576278; HDA PMID:16823961; HDA PMID:24769239
- CYT1: is active in, IBA | located in, HDA PMID:16823961; HDA PMID:24769239
- CYT2: is active in, IBA | located in, HDA PMID:16823961; HDA PMID:24769239; IEA
- DBP2: located in, HDA PMID:14576278; HDA PMID:16823961
- DCK1: located in, IDA PMID:25598154; IEA
- DCS1: located in, HDA PMID:14576278; HDA PMID:16823961
- DDL1: located in, HDA PMID:14562095; HDA PMID:16823961; HDA PMID:24769239; IEA
- DEG1: is active in, IMP PMID:9430663
- DEP1: located in, IDA PMID:36283334
- DFR1: is active in, IBA | located in, HDA PMID:14562095
- DIA4: is active in, IBA | located in, IMP PMID:11747308; HDA PMID:24769239
- DIC1: located in, HDA PMID:16823961; HDA PMID:24769239
- DIN7 (exodeoxyribonuclease DIN7): located in, IDA PMID:10628970
- DIS3: located in, HDA PMID:14576278; HDA PMID:16823961; IEA
- DLD1: is active in, IBA | located in, IDA PMID:11502169; HDA PMID:16823961; HDA PMID:24769239
- DLD2: is active in, IBA | located in, HDA PMID:16823961; HDA PMID:24769239
- DML1: is active in, IBA | located in, EXP PMID:12702300; HDA PMID:14690591; IEA
- DMO2: located in, HDA PMID:14562095; HDA PMID:14576278; HDA PMID:16823961
- DNF1: located in, HDA PMID:14576278; HDA PMID:16823961
- DNM1: is active in, IDA PMID:10559943; IBA | located in, HDA PMID:16823961; IDA PMID:23530241; HDA PMID:26928762
- DOA4: located in, HDA PMID:14576278; HDA PMID:16823961
- DOC1 (anaphase promoting complex subunit DOC1): located in, HDA PMID:14576278; HDA PMID:16823961
- DOP1: located in, HDA PMID:14576278; HDA PMID:16823961
- DPC25: located in, HDA PMID:14562095; IEA
- DPC29: is active in, IBA | located in, HDA PMID:14562095; HDA PMID:16823961; HDA PMID:24769239; IEA
- DPI8: located in, HDA PMID:16823961; HDA PMID:24769239
- DPM1: located in, HDA PMID:14576278; HDA PMID:16823961; HDA PMID:24769239
- DSS1: located in, HDA PMID:14576278; HDA PMID:16823961
- DUG1: located in, HDA PMID:14562095; HDA PMID:16823961; HDA PMID:24769239; IEA
- EAT1 (putative hydrolase): is active in, IBA | located in, HDA PMID:14562095; IEA
- ECM10 (Hsp70 family ATPase ECM10): is active in, IBA | located in, IDA PMID:11150530; HDA PMID:14576278; HDA PMID:16823961; HDA PMID:24769239; 1 more
- ECM16: located in, HDA PMID:14576278; HDA PMID:16823961
- ECM18: located in, HDA PMID:14562095; IEA
- ECM19: is active in, IDA PMID:41269904 | located in, HDA PMID:16823961
- ECM31: is active in, IBA | located in, HDA PMID:14562095; HDA PMID:14576278; HDA PMID:16823961; IDA PMID:17054397; 1 more
- ECM33: located in, HDA PMID:14576278; HDA PMID:16823961; HDA PMID:24769239
- EFR3 (Efr3p): located in, HDA PMID:14576278; HDA PMID:16823961
- EHD3: is active in, IBA | located in, HDA PMID:14562095; HDA PMID:14576278; HDA PMID:16823961; IDA PMID:17054397; 2 more
- EHT1: located in, HDA PMID:14576278; HDA PMID:16823961; HDA PMID:24769239
- EIS1: located in, HDA PMID:14576278; HDA PMID:16823961; HDA PMID:24769239
- ELG1 (Elg1p): located in, HDA PMID:14576278; HDA PMID:16823961
- EMP65: located in, HDA PMID:14576278; HDA PMID:16823961; IEA
- ENA2: located in, HDA PMID:14576278; HDA PMID:16823961
- ENO1: located in, IDA PMID:16962558; HDA PMID:24769239
- ENO2: located in, IDA PMID:16962558; HDA PMID:24769239
- ENV9: located in, IDA PMID:25546499
- ERG13 (hydroxymethylglutaryl-CoA synthase): is active in, NAS PMID:28904410
- ERG6 (sterol 24-C-methyltransferase): located in, HDA PMID:14576278; HDA PMID:16823961; HDA PMID:24769239; EXP PMID:6363386; 1 more
- ERG9: located in, HDA PMID:24769239
- ERP1: located in, HDA PMID:14576278; HDA PMID:16823961
- ERP6: located in, HDA PMID:14576278; HDA PMID:16823961
- ERV1: is active in, IBA | located in, HDA PMID:14576278; HDA PMID:16823961; HDA PMID:24769239
- ESBP6 (Esbp6p): located in, IDA PMID:11536335
- ESP1: located in, HDA PMID:14576278; HDA PMID:16823961
- ETR1 (enoyl-): is active in, IBA | located in, IDA PMID:11509667; HDA PMID:14576278; HDA PMID:16823961; HDA PMID:24769239
- EXO5: is active in, IBA | located in, HDA PMID:14562095; IEA
- FAA1: located in, HDA PMID:14576278; HDA PMID:16823961; HDA PMID:24769239
- FAA2: located in, HDA PMID:14576278; HDA PMID:16823961
- FAB1: located in, HDA PMID:14576278; HDA PMID:16823961
- FAD1: located in, IDA PMID:34575116; IEA
- FAR10: located in, NAS PMID:38452140
- FAR11 (Far11p): located in, NAS PMID:38452140
- FAR3: located in, NAS PMID:38452140
- FAR7 (Far7p): located in, NAS PMID:38452140
- FAR8: located in, NAS PMID:38452140
- FAS1: located in, HDA PMID:14576278; HDA PMID:16823961
- FAS2: located in, HDA PMID:14576278; HDA PMID:16823961
- FAT3: located in, HDA PMID:14576278; HDA PMID:16823961; IEA
- FAU1: is active in, IBA | located in, HDA PMID:14576278; HDA PMID:16823961; IEA
- FBA1 (fructose-bisphosphate aldolase FBA1): located in, IDA PMID:16806052; IDA PMID:16962558; HDA PMID:24769239
- FIS1: located in, HDA PMID:16823961; HDA PMID:24769239
- FKS1: located in, EXP PMID:12185837; HDA PMID:16823961; IEA
- FKS3 (putative 1,3-beta-D-glucan synthase): located in, HDA PMID:14576278; HDA PMID:16823961; IEA
- FLC3: located in, HDA PMID:14576278; HDA PMID:16823961
- FLX1 (flavin adenine dinucleotide transporter FLX1): is active in, IBA | located in, HDA PMID:14576278; HDA PMID:16823961; HDA PMID:26928762; IDA PMID:8631763
- FMC1 (Fmc1p): located in, HDA PMID:14576278; HDA PMID:16823961; HDA PMID:24769239; IEA
- FMP10: located in, HDA PMID:14562095; HDA PMID:14576278; HDA PMID:16823961; HDA PMID:24390141; 1 more
- FMP16: located in, HDA PMID:14562095; HDA PMID:14576278; HDA PMID:16823961; HDA PMID:24769239; 1 more
- FMP23: located in, HDA PMID:14562095; HDA PMID:14576278; HDA PMID:16823961; IEA
- FMP25: located in, HDA PMID:14576278; HDA PMID:16823961; HDA PMID:24769239
- FMP27: located in, HDA PMID:14576278; HDA PMID:16823961
- FMP30: located in, HDA PMID:14576278; HDA PMID:16823961
- FMP32 (Fmp32p): is active in, IBA | located in, IDA PMID:12514182; HDA PMID:14576278; HDA PMID:16823961; HDA PMID:24769239; 2 more
- FMP33: located in, HDA PMID:14562095; HDA PMID:14576278; HDA PMID:16823961
- FMP40: is active in, IDA PMID:30270044; IBA | located in, HDA PMID:14562095; HDA PMID:14576278; HDA PMID:16823961; HDA PMID:24769239; 1 more
- FMP41: is active in, IBA | located in, HDA PMID:14562095; HDA PMID:14576278; HDA PMID:16823961; HDA PMID:24769239; 1 more
- FMP42: located in, HDA PMID:14576278; HDA PMID:16823961
- FMP45: located in, HDA PMID:14576278; HDA PMID:16823961
- FMP46: located in, HDA PMID:14562095; HDA PMID:14576278; HDA PMID:16823961; HDA PMID:24769239; 1 more
- FMP48: located in, HDA PMID:14576278; HDA PMID:16823961; IEA
- FMP49: located in, HDA PMID:14576278; HDA PMID:16823961; IEA
- FMP52: is active in, IBA | located in, HDA PMID:14576278; HDA PMID:16823961; HDA PMID:24769239
- FMT1: is active in, IBA | located in, HDA PMID:14576278; HDA PMID:16823961; EXP PMID:30409808; IDA PMID:5277072; 1 more
- FOL1: located in, HDA PMID:14576278; HDA PMID:16823961
- FPR1: located in, HDA PMID:16823961; HDA PMID:24769239; IEA
- FRD1: located in, HDA PMID:14576278; HDA PMID:16823961
- FRE5: located in, HDA PMID:14576278; HDA PMID:16823961
- FSF1 (Fsf1p): located in, HDA PMID:14562095; HDA PMID:16823961; HDA PMID:24769239; HDA PMID:26928762; 2 more
- FUM1: is active in, IBA; RCA | located in, IDA PMID:11502169; HDA PMID:16823961; IDA PMID:20231875; HDA PMID:24769239
- FUN12: located in, HDA PMID:14576278; HDA PMID:16823961
- FUN14: located in, HDA PMID:14562095; HDA PMID:14576278; HDA PMID:16823961; HDA PMID:24769239
- FUN30: located in, HDA PMID:14576278; HDA PMID:16823961
- FUS2: located in, HDA PMID:14576278; HDA PMID:16823961
- FUS3: located in, HDA PMID:14576278; HDA PMID:16823961
- FYV4: is active in, IBA | located in, HDA PMID:14562095; IDA PMID:17054397; IEA
- FZO1: located in, IDA PMID:12808034; HDA PMID:16823961; HDA PMID:24769239
- GAS1: located in, HDA PMID:14576278; HDA PMID:16823961; HDA PMID:24769239
- GCD7: located in, HDA PMID:14576278; HDA PMID:16823961
- GCN1: located in, HDA PMID:14576278; HDA PMID:16823961
- GCV1: is active in, IBA | located in, HDA PMID:14562095; HDA PMID:14576278; HDA PMID:16823961; HDA PMID:24769239; 2 more
- GCV2: is active in, IBA | located in, HDA PMID:14576278; HDA PMID:16823961; HDA PMID:24769239; NAS PMID:8830251; 1 more
- GCV3: is active in, IBA | located in, HDA PMID:14576278; HDA PMID:16823961; IDA PMID:19570983; HDA PMID:24769239; 2 more
- GDB1 (bifunctional 4-alpha-glucanotransferase/amylo-alpha-1,6-glucosidase): located in, HDA PMID:14576278; HDA PMID:16823961; IEA
- GDH2: is active in, IBA | located in, HDA PMID:14576278; HDA PMID:16823961
- GDH3: located in, HDA PMID:14576278; HDA PMID:16823961
- GDS1: located in, HDA PMID:14576278; HDA PMID:16823961
- GEA1: located in, EXP PMID:25190516; IEA
- GEM1: located in, HDA PMID:16823961
- GEP3 (Gep3p): is active in, IBA | located in, HDA PMID:14562095; HDA PMID:14576278; HDA PMID:16823961; IEA
- GEP4: is active in, IBA | located in, HDA PMID:16823961
- GEP5: located in, HDA PMID:14562095; HDA PMID:14576278; HDA PMID:16823961; IEA
- GEP7: located in, HDA PMID:14562095; HDA PMID:16823961
- GET1: located in, HDA PMID:16823961
- GGC1: is active in, IBA | located in, HDA PMID:16823961; HDA PMID:24769239
- GIP3: located in, HDA PMID:14576278; HDA PMID:16823961
- GIS1: located in, HDA PMID:14576278; HDA PMID:16823961
- GLE1: located in, HDA PMID:14576278; HDA PMID:16823961
- GLN4: located in, IDA PMID:15706032; IEA
- GLO4: located in, HDA PMID:14576278; HDA PMID:16823961; HDA PMID:24769239
- GLR1: is active in, IBA | located in, HDA PMID:14562095; HDA PMID:14576278; HDA PMID:16823961; HDA PMID:24769239; 1 more
- GLT1 (glutamate synthase (NADH)): is active in, HDA PMID:14576278; HDA PMID:16823961 | located in, HDA PMID:14576278; HDA PMID:16823961
- GND1: located in, HDA PMID:14576278; HDA PMID:16823961; HDA PMID:24769239
- GNP1 (glutamine permease GNP1): located in, HDA PMID:14576278; HDA PMID:16823961
- GOR1: located in, HDA PMID:14576278; HDA PMID:16823961; IEA
- GPA2: located in, HDA PMID:14576278; HDA PMID:16823961
- GPB2 (Gpb2p): located in, HDA PMID:14562095; IEA
- GPD1: located in, HDA PMID:24769239
- GPD2: located in, HDA PMID:14576278; HDA PMID:16823961; IDA PMID:17054397; HDA PMID:24769239; 1 more
- GPI18: located in, HDA PMID:16823961
- GPM1: is active in, IBA | located in, HDA PMID:16823961; IDA PMID:16962558; HDA PMID:24769239
- GRS1: is active in, IBA | located in, IMP PMID:10874035; HDA PMID:14576278; HDA PMID:16823961; HDA PMID:24769239; 1 more
- GRX2: located in, IDA PMID:11958675; HDA PMID:14576278; EXP PMID:16606613; HDA PMID:16823961; 2 more
- GRX5: located in, HDA PMID:16823961; HDA PMID:24769239; NAS PMID:27532773; IEA
- GSY1: located in, HDA PMID:14576278; HDA PMID:16823961
- GTF1: located in, HDA PMID:14562095; HDA PMID:16823961; IDA PMID:19417106; HDA PMID:24769239; 1 more
- GTT1: located in, HDA PMID:14576278; HDA PMID:16823961; HDA PMID:24769239
- GTT2: located in, HDA PMID:14576278; HDA PMID:16823961
- GUF1: is active in, IBA | located in, HDA PMID:14562095; HDA PMID:24769239
- GUS1: located in, IDA PMID:19417106; IEA
- GUT1: is active in, IBA | located in, IDA PMID:17054397
- GUT2: is active in, IBA; RCA | located in, IDA PMID:11502169; HDA PMID:14576278; HDA PMID:16823961; HDA PMID:24769239; 1 more
- GYL1: located in, HDA PMID:14576278; HDA PMID:16823961
- GYP1: located in, HDA PMID:14576278; HDA PMID:16823961
- HAL9: located in, HDA PMID:14576278; HDA PMID:16823961
- HAP1 (Hap1p): located in, IDA PMID:25378625
- HCM1: is active in, IDA PMID:33339134
- HEM1: is active in, IBA | located in, HDA PMID:16823961; HDA PMID:24769239
- HEM14: located in, HDA PMID:14576278; HDA PMID:16823961; HDA PMID:24769239; HDA PMID:26928762
- HEM15: is active in, IBA | located in, HDA PMID:16823961; HDA PMID:24769239
- HEM25: is active in, IDA PMID:27476175; IBA | located in, EXP PMID:14562095; HDA PMID:16823961; HDA PMID:24769239; IDA PMID:27476175; 1 more
- HER1: located in, HDA PMID:14576278; HDA PMID:16823961
- HER2: is active in, IBA | located in, HDA PMID:11914276; HDA PMID:14562095; HDA PMID:14576278; HDA PMID:16823961; 2 more
- HFA1: is active in, IBA | located in, HDA PMID:14562095; HDA PMID:14576278; IDA PMID:14761959; HDA PMID:16823961; 2 more
- HFD1: located in, HDA PMID:14576278; HDA PMID:16823961; HDA PMID:24769239
- HMI1: located in, HDA PMID:16823961
- HNT2: located in, HDA PMID:14562095; HDA PMID:16823961; IEA
- HOL1: located in, HDA PMID:14576278; HDA PMID:16823961
- HSC82: located in, HDA PMID:14576278; HDA PMID:16823961; IEA
- HSF1: located in, HDA PMID:14576278; HDA PMID:16823961
- HSP10: is active in, IBA | located in, HDA PMID:16823961; HDA PMID:24769239; IEA
- HSP26: located in, HDA PMID:24769239
- HSP60: located in, IDA PMID:11502169; HDA PMID:14576278; HDA PMID:16823961; HDA PMID:24769239; 1 more
- HSP78: located in, HDA PMID:16823961; HDA PMID:24769239
- HST4: located in, IDA PMID:26158509
- HTD2: is active in, IBA | located in, HDA PMID:14562095; IDA PMID:15387819; HDA PMID:16823961; IEA
- HTS1: is active in, IBA | located in, HDA PMID:24769239; IMP PMID:3521891; IEA
- HXK1: located in, IDA PMID:16962558; HDA PMID:24769239
- HXK2: located in, IDA PMID:16962558; HDA PMID:24769239
- HXT10: located in, HDA PMID:14576278; HDA PMID:16823961
- HXT14: located in, HDA PMID:14576278; HDA PMID:16823961

Identifier: GO:0005739
Synonyms: mitochondria
Parent terms: is a intracellular membrane-bounded organelle; part of cytoplasm
Child terms with annotated genes: mitochondrial envelope (558); mitochondrial matrix (253); mitochondrial protein-containing complex (165)
